Organism: Homo sapiens
Source: Harmonizome dataset HuGE Navigator Gene-Phenotype Associations
Set type: phenotype
Association: gene-phenotype associations by automated GWAS curation
Measurement: genetic association by text-mining

Genes (16):
ABCD1, ABCD2, ABCD3, ABCD4, CD1A, CD1B, CD1C, CD1D, CD1E, DHFR, MTHFR, MTR, MTRR, SOD2, TC2N, ZNG1A

Set: Adrenoleukodystrophy
A leukodystrophy that disrupts the breakdown of very-long-chain fatty acids resulting in progressive brain damage, failure of the adrenal glands and eventually death. (Human Disease Ontology, DOID_10588)
